Organism: Bacillus subtilis 168
Source: iModulonDB, dataset modulome
Method: independent component analysis of an RNA expression compendium
Expression variance explained: 1.47%

Member genes:
- argC (BSU_11190): N-acetyl-g-glutamyl-phosphate reductase [Amino acid transport and metabolism]
- argJ (BSU_11200): N-acetylglutamate synthase [Amino acid transport and metabolism]
- argB (BSU_11210): N-acetylglutamate 5-phosphotransferase [Amino acid transport and metabolism]
- argD (BSU_11220): acetylornithine transaminase [Amino acid transport and metabolism]
- carA (BSU_11230): carbamoyl-phosphate transferase-arginine (subunit A) [Nucleotide transport and metabolism]
- carB (BSU_11240): carbamoyl-phosphate transferase-arginine (subunit B) [Amino acid transport and metabolism]
- argF (BSU_11250): ornithine carbamoyltransferase [Amino acid transport and metabolism]
- artR (BSU_23960): high affinity arginine [SW|ABC transporter ](ATP-binding protein)
- artQ (BSU_23970): high affinity arginine [SW|ABC transporter] (permease) [Amino acid transport and metabolism]
- artP (BSU_23980): high affinity arginine [SW|ABC transporter] (ATP-binding protein) [Amino acid transport and metabolism]
- ytzD (BSU_29430): unknown
- argH (BSU_29440): argininosuccinate lyase [Amino acid transport and metabolism]
- argG (BSU_29450): argininosuccinate synthase, reversible [Amino acid transport and metabolism]

iModulon: YlxR-2 iModulon
Regulator: YlxR
Category: AA/Nucleotide Metabolism
Overlap with the known regulon: precision 92%, recall 33%
